positive regulation of dendritic cell antigen processing and presentation
Mus musculus, Gene Ontology annotations

Any process that activates or increases the frequency, rate, or extent of dendritic cell antigen processing and presentation.

Identifier: GO:0002606
Synonyms: up regulation of dendritic cell antigen processing and presentation; up-regulation of dendritic cell antigen processing and presentation; upregulation of dendritic cell antigen processing and presentation
Parent terms: is a positive regulation of antigen processing and presentation; is a regulation of dendritic cell antigen processing and presentation
Regulates: positively regulates dendritic cell antigen processing and presentation
Aspect: biological process
Evidence codes: IDA direct assay; IMP mutant phenotype

Genes annotated directly (7):
- Ccl19 (C-C motif chemokine ligand 19): involved in, IMP PMID:15845453
- Ccl21a (C-C motif chemokine ligand 21 (serine)): involved in, IDA PMID:15845453
- Ccr7 (C-C motif chemokine receptor 7): involved in, IDA PMID:15845453
- Cd74 (CD74 antigen (invariant polypeptide of major histocompatibility complex, class II antigen-associated)): involved in, IDA PMID:18003616
- Nod1 (nucleotide-binding oligomerization domain containing 1): involved in, IMP PMID:20008287
- Nod2 (nucleotide-binding oligomerization domain containing 2): involved in, IMP PMID:20008287
- Slc11a1 (solute carrier family 11 (proton-coupled divalent metal ion transporters), member 1): acts upstream of or within, IMP PMID:18984740
